Organism: Homo sapiens
Source: Human Phenotype Ontology gene annotations

Genes with this phenotype in their diseases (28):
- ALX4 (ALX homeobox 4): frontonasal dysplasia with alopecia and genital anomaly (OMIM:613451, 2/2); Frontonasal dysplasia-alopecia-genital anomalies syndrome (ORPHA:228390, very frequent)
- ARHGAP31 (Rho GTPase activating protein 31): Adams-Oliver syndrome 1 (OMIM:100300); Adams-Oliver syndrome (ORPHA:974, very frequent)
- BMS1 (BMS1 ribosome biogenesis factor): Aplasia cutis congenita (ORPHA:1114, very frequent)
- COL18A1 (collagen type XVIII alpha 1 chain): Knobloch syndrome (ORPHA:1571, very frequent)
- CPLX1 (complexin 1): Wolf-Hirschhorn syndrome (ORPHA:280, frequent)
- CTBP1 (C-terminal binding protein 1): Wolf-Hirschhorn syndrome (ORPHA:280, frequent)
- DLL4 (delta like canonical Notch ligand 4): Adams-Oliver syndrome 6 (OMIM:616589, 3/23); Aplasia cutis congenita (ORPHA:1114, very frequent); Adams-Oliver syndrome (ORPHA:974, very frequent)
- DOCK6 (dedicator of cytokinesis 6): Adams-Oliver syndrome (ORPHA:974, very frequent)
- EOGT (EGF domain specific O-linked N-acetylglucosamine transferase): Adams-Oliver syndrome (ORPHA:974, very frequent)
- FRAS1 (Fraser extracellular matrix complex subunit 1): Fraser syndrome (ORPHA:2052, occasional); Fraser syndrome 1 (OMIM:219000)
- FREM2 (FRAS1 related extracellular matrix 2): Fraser syndrome (ORPHA:2052, occasional)
- GRIP1 (glutamate receptor interacting protein 1): Fraser syndrome (ORPHA:2052, occasional)
- HSPG2 (heparan sulfate proteoglycan 2): Silverman-Handmaker type dyssegmental dysplasia (OMIM:224410, 1/2)
- ITGB4 (integrin subunit beta 4): Aplasia cutis congenita (ORPHA:1114, very frequent)
- KCTD1 (potassium channel tetramerization domain containing 1): scalp-ear-nipple syndrome (OMIM:181270, 2/17)
- LBR (lamin B receptor): Greenberg dysplasia (ORPHA:1426, frequent)
- LETM1 (leucine zipper and EF-hand containing transmembrane protein 1): Wolf-Hirschhorn syndrome (ORPHA:280, frequent)
- NELFA (negative elongation factor complex member A): Wolf-Hirschhorn syndrome (ORPHA:280, frequent)
- NOTCH1 (notch receptor 1): Adams-Oliver syndrome (ORPHA:974, very frequent)
- NSD2 (nuclear receptor binding SET domain protein 2): Wolf-Hirschhorn syndrome (ORPHA:280, frequent)
- PAK2 (p21 (RAC1) activated kinase 2): Knobloch syndrome (ORPHA:1571, very frequent)
- PIGG (phosphatidylinositol glycan anchor biosynthesis class G (EMM blood group)): Wolf-Hirschhorn syndrome (ORPHA:280, frequent)
- PLEC (plectin): Aplasia cutis congenita (ORPHA:1114, very frequent)
- POLR1A (RNA polymerase I subunit A): acrofacial dysostosis Cincinnati type (OMIM:616462, 1/1)
- RBPJ (recombination signal binding protein for immunoglobulin kappa J region): Adams-Oliver syndrome (ORPHA:974, very frequent)
- UBA2 (ubiquitin like modifier activating enzyme 2): Aplasia cutis congenita (ORPHA:1114, very frequent)
- UBR1 (ubiquitin protein ligase E3 component n-recognin 1): Johanson-Blizzard syndrome (OMIM:243800)
- WNT7A (Wnt family member 7A): Phocomelia, Schinzel type (ORPHA:2879, occasional)

Phenotype: Calvarial skull defect
A localized defect in the bone of the skull resulting from abnormal embryological development. The defect is covered by normal skin. In some cases, skull x-rays have shown underlying lytic bone lesions which have closed before the age of one year.
Identifier: HP:0001362
Synonyms: Cranial defect; Skull defect
Parent terms: is a Abnormal calvaria morphology
